Transcription factor: ZNF358 (zinc finger protein 358)
Species: Homo sapiens
Database: ChEA3, Enrichr query co-occurrence library
Content: the 300 genes that most often appear with the factor in gene lists submitted for enrichment analysis

Co-occurring genes (297):
NCOA3, PKN1, BHLHE40, ITM2C, GDF15, MXD4, HSPB1, ID3, BTBD2, EGR1, DDIT4, LRIG1, PRKCSH, HOOK2, CTDSP2, CKB, MRPL41, JUND, ABHD8, TXNIP, MDK, YPEL3, MLF2, CTXN1, TLE5,
HCFC1R1, CRIP2, NPDC1, PXDN, PPDPF, MRPS12, DPYSL2, DDOST, RABAC1, H1-10, FZD2, ID1, FOS, DDAH2, NOP53, FSCN1, SOX4, EEF1A2, DHRS3, EPN1, CITED2, GRN, LGALS1, FKBP8, NDRG1,
GAMT, STARD10, FASN, IRF2BPL, HHAT, PTP4A3, TM7SF2, GAS6, OCEL1, GNPDA1, RHOB, MFGE8, NEURL1, ZNF428, TRAPPC6A, TRIB3, TSC22D3, ZNF219, TP53INP1, PNPLA6, GAA, PALM, TUBA1A, SLC25A23, ZNF467,
CEBPB, ENO2, AURKB, ATP5F1D, GSN, RGS2, SMIM29, ISG15, MT2A, DDR2, PIGQ, PLD3, NINJ1, MACROD1, MBD3, SQSTM1, CST3, SLC33A2, VEGFB, CTSD, DUSP12, ZNF579, PTMS, FCGRT, CEBPD,
PRNP, JUN, NME4, ALKBH7, CTSF, JUNB, FTH1, ULK1, TIMP1, DPP7, SPATA20, NME3, SCAND1, IFI6, TNFRSF14, FTL, SLC2A4RG, PDLIM7, HOMER3, SLC7A5, SERPINB8, ABTB1, LGALS3BP, NFIX, IRS2,
SSBP4, KLF2, SORBS3, ZFP36L2, CDKN1A, CHPF, LY6E, KLHL24, NUDT14, HES4, PGLS, RRAS, IFITM3, ARL2, NREP, TGFB1I1, TAGLN, ID2, TINAGL1, ECH1, LAMC1, MKNK2, TNS3, EEF2, GPR137,
AXL, SERPINH1, DNPEP, S100A4, ABCA1, FZD9, ZFP36, CSTB, HMG20B, RAB3IL1, FAM89B, PHGDH, TUBB3, MT1X, THBS3, CLDN3, EMP3, ZNF362, S100A6, CCDC92, LTBP4, CDC42EP1, AGRN, ZNF524, TMEM160,
ASNS, GC, ADM, MRPS7, SPSB3, GADD45B, NR2F6, TMEM132A, ACTA2, ZNF581, TRABD, AGPAT2, TCEA2, LMNA, BLVRB, BCL6, CUEDC1, HES6, THBS1, APOE, IFITM2, TLE2, STMN3, MTCH1, MIB2,
ATP6V0E2, CCDC106, HMOX1, PCBP4, LRP3, SF3A2, ALDOC, GALK1, NUPR1, LRFN4, MAP2K2, CCDC85B, KLF9, BCL3, TSC22D1, DPYSL3, COLEC11, JUP, TSPO, VEGFA, ZNF787, SGK1, CAVIN1, ZNF580, RXRA,
CHCHD10, DBN1, TGFBI, FAAP20, ZYX, MARCKSL1, CAMK2N1, COL1A1, CNRIP1, GKN1, HDAC5, SERPINE2, IRF2BP1, IGFBP3, ISYNA1, CIRBP, NAPSA, GIPC1, COL6A1, SELENOM, KIFC2, AHNAK, PBX1, CENPB, SRMS,
SIX5, CIC, NFKBIA, VSIG2, SHISA5, MYL6B, ASPSCR1, ABCB1, CYP1B1, TMEM94, TPM2, SEZ6L2, PGF, H1-2, MVD, TUBB2A, CXXC5, MGLL, LHPP, TRIM28, RTN2, BCAT2, C1D, PLEC, GPSM1,
EFNA1, CD99L2, E2F2, NDUFS7, PCK2, ZNF503, RAMP1, NUCB1, MED16, GPX4, SPARC, MUC1, VIM, PRSS23, WDR18, KLF6, VCAN, MELTF, CITED4, EVA1B, TSC22D4, PTOV1
